Pathway: Salicylate-Sodium Action Pathway
Species: Rattus norvegicus
Database: SMPDB, Enrichment Map gene sets
Identifier: SMP0000708
Note: members projected from human orthologs

Genes (25):
Ptgs2, Cbr1, Alox5, Cyp2b2, Ephx2, Tbxas1, Cyp2e1, Ptges, Gpx1, Alox15, Alox12b, Cyp4f4, Ptgs1, Cyp4f18, Cyp2u1, Akr1c3, Ptgis, Ltc4s, Cyp4f17, Alox12, Ptgds, Alox15b, Prxl2b, Cyp2j4, Lta4h
